PMC10103953-media-8.xlsx-up-gene
Homo sapiens, Enrichr library Rummagene signatures

Study: PMC10103953
Set type: gene sets mined from supplementary tables of open-access papers
Resource: https://rummagene.com/

Labelled up (545):
ACTB, ACTG1, ACTN1, ANAPC11, ANTKMT, ANXA1, ANXA11, ANXA2, ANXA2P2, ANXA3, AP1S1, AP2M1, AP2S1, APRT, AQP3, ARL2, ARL3, ARL6IP4, ARPC1A, ARPC2, ARPC3, ATOX1, ATP1B1, ATP5F1C, ATP5F1D,
ATP5F1E, ATP5F1EP2, ATP5IF1, ATP5MC1, ATP5MC3, ATP5MF, ATP5MG, ATP5MGL, ATP5MJ, ATP5MK, ATP5PD, ATP5PF, ATP5PO, ATP6V0E1, ATP6V1F, AURKAIP1, B2M, BAMBI, BASP1, BATF, BCAP31, BCL7C, BID, BLOC1S1, BOLA3,
BRK1, BST2, BTF3, BZW1, C1QBP, CA2, CACYBP, CALM1, CALM2, CALM3, CAP1, CAPZB, CARD19, CARHSP1, CAVIN1, CBX3, CCDC85B, CCK, CCN1, CCND1, CCT2, CCT3, CCT6A, CD24, CD47,
CD59, CD63, CD81, CD9, CDC42, CENPX, CFL1, CHCHD1, CHCHD10, CIB1, CISD3, CITED4, CKB, CKLF, CLDN3, CLTB, COA3, COA4, COPS9, COX4I1, COX5A, COX5B, COX6A1, COX6B1, COX6C,
COX7A2, COX7A2P2, COX7B, COX7C, COX8A, COXFA4, CSTB, CTNNB1, CTTN, CTXN1, CYB5A, CYP1A1, CYP1B1, DBI, DCTPP1, DDT, DDTL, DIO2, DIO3, DMKN, DNAJC15, DPY30, DRAP1, DYNLL1, DYNLT1,
EBPL, ECHS1, EFHD1, EGLN3, EID1, EIF5A, EIF5AL1, ELOB, EMC6, EMP2, ENO1, EPPK1, ERH, ETFB, EVA1B, FAAP20, FIBP, FKBP3, FKBP4, FLNA, FXYD3, FXYD5, GADD45GIP1, GAL, GALNT6,
GAPDH, GATA3, GEMIN6, GFUS, GLRX, GLUL, GNG5, GNG5B, GOLM1, GPRC5A, GSTM3, GSTO1, GSTP1, GTF2A2, GTF2H5, GTF3C6, GUK1, H1-2, H2AJ, H3-3A, H3-5, HDAC1, HEBP2, HIF1A, HIGD1A,
HMGB1, HMGB3, HMGN3, HNRNPA2B1, HNRNPM, HRAS, HSBP1, HSBP1L1, HSD17B10, HSP90AA1, HSP90AA4P, HSPA8, HSPB1, HSPE1, IAH1, ID1, ID3, IFITM2, IFITM3, IGFBP3, IL24, ITGA2, ITGB1BP1, JPT1, KHDRBS1,
KRT18, KRT19, KRT7, KRT8, KRTCAP3, KTN1, LAGE3, LAMTOR2, LAMTOR4, LAMTOR5, LCN2, LDHA, LDHB, LEPROTL1, LGALS1, LGALS3, LRP10, LSM2, LSM3, LSM4, LSM5, LSM7, LY6E, MACROH2A1, MARCKSL1,
MCRIP2, MDH2, MDK, METTL26, MGST2, MGST3, MICOS10, MICOS13, MIF, MLF2, MRPL12, MRPL13, MRPL14, MRPL16, MRPL20, MRPL22, MRPL27, MRPL28, MRPL33, MRPL34, MRPL36, MRPL40, MRPL41, MRPL51, MRPL57,
MRPS18C, MRPS21, MRPS23, MRPS34, MRPS7, MSRB1, MSRB2, MTLN, MUC1, MYH9, MYL12A, MYL12B, MYL6, MYOF, MZT2A, MZT2B, NAA20, NAA38, NDUFA12, NDUFA2, NDUFA3, NDUFA8, NDUFAB1, NDUFAF3, NDUFAF8,
NDUFB1, NDUFB10, NDUFB11, NDUFB2, NDUFB3, NDUFB4, NDUFB6, NDUFB7, NDUFB8, NDUFB9, NDUFC1, NDUFC2, NDUFC2-KCTD14, NDUFS5, NDUFS6, NDUFV2, NEDD8, NHERF1, NHERF2, NHP2, NIT2, NME1, NME3, NME4, NOP10,
NR2F6, NTAN1, NTHL1, NUTF2, OCIAD2, ORM1, ORM2, ORMDL2, OSMR, PAFAH1B3, PARK7, PBX1, PCBD1, PDCD5, PDCD6, PEBP1, PEX11A, PFDN5, PFN1, PGAM1, PGAM4, PGK1, PGLS, PGRMC1, PHB1,
PHLDA1, PHPT1, PIGF, PKIB, PKM, PLAUR, PLOD2, PMP22, POLR2F, POLR2H, POLR2L, POLR3K, POMP, PPA1, PPIA, PPP1R14B, PRDX1, PRDX2, PRELID1, PRKDC, PSMA1, PSMA2, PSMA3, PSMA4, PSMA5,
PSMA7, PSMB1, PSMB2, PSMB3, PSMB5, PSMB6, PSMB7, PSMB8, PSMC1, PSMC3, PSMD2, PSME1, PSME2, PTGR1, PTHLH, PTMA, PTMS, PYCARD, RAB11FIP1, RAB13, RAB25, RAN, RANBP1, RARRES1, RBIS,
RBX1, REEP5, RER1, REX1BD, RHOA, RHOC, RNASEH2C, RNF213, RPA3, RPL15, RPL19, RPL23, RPL23A, RPL24, RPL27, RPL31, RPL7A, RPS25, RPS26, RPS26P11, RPS27A, RPS7, RPSA, RPSA2, RRP7A,
RRP7BP, RUNX1, S100A1, S100A10, S100A11, S100A13, S100A16, S100A6, SAP18, SCCPDH, SDCBP, SDHC, SEC14L1, SELENOH, SELENOW, SEM1, SERPINE2, SET, SETSIP, SF3B6, SFPQ, SFT2D1, SH3BGRL3, SIVA1, SKP1,
SLC16A6, SLC25A5, SLC40A1, SLIRP, SLX9, SMIM22, SNCG, SNF8, SNRNP25, SNRPB, SNRPD1, SNRPD2, SNRPD3, SNRPE, SNRPF, SNRPG, SNRPGP15, SPCS1, SPINK1, SQOR, SRD5A3, SRI, SRP14, SRPK1, SRSF2,
SRSF3, SRSF7, SRSF9, SSBP1, SSNA1, STARD10, STC1, STUB1, SUB1, SUMO2, SUMO3, SYNGR2, TACSTD2, TAF10, TALDO1, TCIM, TFAP2A, TFF3, TGFB2, TGM2, TGOLN2, THOC7, TIMCC, TIMM13, TIMM8B,
TIMP1, TLE5, TM4SF1, TMA7, TMA7B, TMBIM4, TMC5, TMEM126A, TMEM147, TMEM14B, TMEM14C, TMEM14DP, TMEM14EP, TMEM160, TMEM165, TMEM179B, TMEM238, TMEM40, TMEM50A, TMEM54, TMSB10, TMSB4X, TNC, TNFRSF11B, TPI1,
TPM1, TPM3, TPM4, TPRKB, TRAPPC1, TRAPPC2L, TRIB2, TRPS1, TSFM, TSPAN15, TSPAN3, TSPO, TUBA1A, TUBA1B, TUBB, TUBB4B, TXN, TXNDC17, UBA52, UBE2L3, UBE2L5, UBE2N, UBE2NL, UBL5, UQCC3,
UQCR10, UQCR11, UQCRB, UQCRH, UQCRHL, UQCRQ, UROS, USP53, VAMP8, VDAC3, VIM, VPS29, VWA1, WDR1, WFDC2, XBP1, XRCC5, YBX1, YWHAB, ZFP36L2
